Disease: oculoauricular syndrome
Species: Homo sapiens
Database: Alliance of Genome Resources disease annotations
Description: A syndrome characterized by microcornea, microphthalmia, anterior-segment dysgenesis, cataract, coloboma of various parts of the eye, abnormalities of the retinal pigment epithelium, and rod-cone dystrophy and a particular cleft ear lobule.
Identifier: DOID:0060482
Synonyms: HMX1-RELATED CONDITION; microphthalmia, microcornea, anterior segment dysgenesis, cataract, ocular coloboma, retinal pigment epithelium abnormalities, rod-cone dystrophy, and anomalies of the external ear; OCACS; SCHORDERET-MUNIER-FRANCESCHETTI SYNDROME
Parent terms: is a syndrome; is a Eye Abnormalities
Evidence codes: IAGP association of genotype and phenotype; IEA electronic annotation

Associated genes (1):
- HMX1 (H6 family homeobox 1): implicated, IAGP | implicated via orthology, IEA based on Hmx1 (Mmu)
